Organism: Homo sapiens
Source: miEAA, NPInter mature

microRNAs (1):
hsa-miR-1229-3p

microRNA set: CEP55
